GO term: thyroid hormone transmembrane transporter activity
Species: Homo sapiens
Database: Gene Ontology annotations
Description: Enables the transfer of thyroid hormones from one side of a membrane to the other. Thyroid hormone are any of the compounds secreted by the thyroid gland, largely thyroxine and triiodothyronine.
Identifier: GO:0015349
Parent terms: is a secondary active transmembrane transporter activity
Aspect: molecular function
Evidence codes: IBA biological aspect of ancestor; IDA direct assay; IEA electronic annotation; IMP mutant phenotype; ISS sequence or structural similarity; TAS traceable author statement

Genes annotated directly (8):
- SLCO1C1 (solute carrier organic anion transporter family member 1C1): enables, IDA (has input thyroxine; has input 3,3',5'-triiodo-L-thyronine) PMID:12351693; IDA (has input thyroxine; has input thyroxine sulfate) PMID:18566113; IMP PMID:40680733
- SLC17A4 (solute carrier family 17 member 4): enables, IDA PMID:30367059; IMP PMID:34937426
- SLC7A8 (solute carrier family 7 member 8): enables, IDA (has target start location external side of plasma membrane; has target end location cytoplasmic side of plasma membrane; has input 3,3',5-triiodo-L-thyronine) PMID:26305885; ISS (occurs in astrocyte; has target start location external side of plasma membrane; has target end location cytoplasmic side of plasma membrane; has input 3,3',5-triiodo-L-thyronine); ISS; IEA
- SLC7A5 (solute carrier family 7 member 5): enables, IDA (has target start location external side of plasma membrane; has target end location cytoplasmic side of plasma membrane; has input 3,3',5-triiodo-L-thyronine; has target start location external side of plasma membrane; has target end location cytoplasmic side of plasma membrane) PMID:26305885
- SLCO1B1 (solute carrier organic anion transporter family member 1B1): enables, TAS
- SLC16A2 (solute carrier family 16 member 2): enables, IDA (has target start location external side of plasma membrane; has target end location cytoplasmic side of plasma membrane; occurs in precursor cell; has input 3,3',5-triiodo-L-thyronine) PMID:19022891; IDA (has target start location external side of plasma membrane; has target end location cytoplasmic side of plasma membrane; has input 3,3',5-triiodo-L-thyronine) PMID:21315799; IDA (has target start location external side of plasma membrane; has target end location cytoplasmic side of plasma membrane; has input thyroxine; has target start location external side of plasma membrane; has target end location cytoplasmic side of plasma membrane) PMID:26305885; IMP PMID:26426690; 6 more
- SLCO4A1 (solute carrier organic anion transporter family member 4A1): enables, IBA
- SLC16A10 (solute carrier family 16 member 10): enables, IDA PMID:18337592; IDA (has target start location external side of plasma membrane; has target end location cytoplasmic side of plasma membrane; has input 3,3',5-triiodo-L-thyronine) PMID:21315799; IEA
